# trim13

Organism: Homo sapiens
Source: Harmonizome dataset GeneRIF Biological Term Annotations
Set type: biological term
Association: gene-biological term associations from literature-supported statements describing functions of genes
Measurement: association by literature curation

tripartite motif containing 13. This gene encodes a member of the tripartite motif (TRIM) family. The TRIM motif includes three zinc-binding domains, a RING, a B-box type 1 and a B-box type 2, and a coiled-coil region. This gene is located on chromosome 13 within the minimal deletion region for B-cell chronic lymphocytic leukemia. Multiple alternatively spliced transcript variants have been found for this gene. [provided by RefSeq, Jul 2008] (NCBI Entrez Gene Database, 10206)

Genes (2):
- CASP8 (caspase 8)
- TRIM13 (tripartite motif containing 13)
